Organism: Homo sapiens
Source: Enrichr library lncHUB lncRNA Co-Expression
Set type: genes whose expression correlates most with the named gene across public RNA-seq samples
Resource: https://amp.pharm.mssm.edu/lnchub/

Genes (100):
- TRIM71 (tripartite motif containing 71)
- TET1 (tet methylcytosine dioxygenase 1)
- DBF4B (DBF4B-CDC7 kinase regulatory subunit)
- ZNF724 (zinc finger protein 724)
- ZNF492 (zinc finger protein 492)
- HYAL4 (hyaluronidase 4)
- ATAD5 (ATPase family AAA domain containing 5)
- RSKR (ribosomal protein S6 kinase related)
- REST (RE1 silencing transcription factor)
- ZNF793 (zinc finger protein 793)
- ZNF676 (zinc finger protein 676)
- SOCS4 (suppressor of cytokine signaling 4)
- NR6A1 (nuclear receptor subfamily 6 group A member 1)
- PABIR3 (PABIR family member 3)
- MIS18BP1 (MIS18 binding protein 1)
- ZNF681 (zinc finger protein 681)
- PHC1 (polyhomeotic homolog 1)
- ZNF121 (zinc finger protein 121)
- POLE (DNA polymerase epsilon, catalytic subunit)
- NANOG (Nanog homeobox)
- ZNF138 (zinc finger protein 138)
- ZNF708 (zinc finger protein 708)
- ZNF429 (zinc finger protein 429)
- ZNF850 (zinc finger protein 850)
- XRCC2 (X-ray repair cross complementing 2)
- MYBL2 (MYB proto-oncogene like 2)
- MSH6 (mutS homolog 6)
- ZNF100 (zinc finger protein 100)
- HELLS (helicase, lymphoid specific)
- MYCN (MYCN proto-oncogene, bHLH transcription factor)
- ZNF93 (zinc finger protein 93)
- S100PBP (S100P binding protein)
- ZGRF1 (zinc finger GRF-type containing 1)
- ZNF732 (zinc finger protein 732)
- LRRC37B (leucine rich repeat containing 37B)
- ZNF529 (zinc finger protein 529)
- ZNF578 (zinc finger protein 578)
- ZNF625-ZNF20 (ZNF625-ZNF20 readthrough (NMD candidate))
- RESF1 (retroelement silencing factor 1)
- ZNF625 (zinc finger protein 625)
- ZNF566 (zinc finger protein 566)
- ZNF878 (zinc finger protein 878)
- RBMXL2 (RBMX like 2)
- LRIG2 (leucine rich repeats and immunoglobulin like domains 2)
- ZFP42 (ZFP42 zinc finger protein)
- TEC (tec protein tyrosine kinase)
- ZNF723 (zinc finger protein 723)
- PMS1 (PMS1 homolog 1, mismatch repair system component)
- ZNF85 (zinc finger protein 85)
- ZNF738 (zinc finger protein 738)
- ZNF273 (zinc finger protein 273)
- RAD52 (RAD52 DNA repair protein)
- ZNF490 (zinc finger protein 490)
- GLMN (glomulin)
- ZFP82 (ZFP82 zinc finger protein)
- SALL4 (spalt like transcription factor 4)
- CEP135 (centrosomal protein 135)
- ZNF493 (zinc finger protein 493)
- ZNF716 (zinc finger protein 716)
- ZNF660 (zinc finger protein 660)
- MTF2 (metal response element binding transcription factor 2)
- ZMYM3 (zinc finger MYM-type containing 3)
- ZNF382 (zinc finger protein 382)
- ZNF829 (zinc finger protein 829)
- ZNF208 (zinc finger protein 208)
- ZNF257 (zinc finger protein 257)
- ZNF891 (zinc finger protein 891)
- ZBTB39 (zinc finger and BTB domain containing 39)
- XPO1 (exportin 1)
- ZNF26 (zinc finger protein 26)
- ZNF66 (zinc finger protein 66)
- ZNF506 (zinc finger protein 506)
- DNMT3A (DNA methyltransferase 3 alpha)
- MPHOSPH9 (M-phase phosphoprotein 9)
- PIF1 (PIF1 5'-to-3' DNA helicase)
- POU5F1 (POU class 5 homeobox 1)
- ZNF726 (zinc finger protein 726)
- ZNF439 (zinc finger protein 439)
- DCP2 (decapping mRNA 2)
- ZNF709 (zinc finger protein 709)
- ZNF607 (zinc finger protein 607)
- ZNF43 (zinc finger protein 43)
- ZNF98 (zinc finger protein 98)
- ZNF345 (zinc finger protein 345)
- ZNF736 (zinc finger protein 736)
- FANCD2 (FA complementation group D2)
- ZNF107 (zinc finger protein 107)
- ZNF253 (zinc finger protein 253)
- ZNF610 (zinc finger protein 610)
- ZNF714 (zinc finger protein 714)
- MSH2 (mutS homolog 2)
- WDHD1 (WD repeat and HMG-box DNA binding protein 1)
- POLG2 (DNA polymerase gamma 2, accessory subunit)
- C19orf85 (chromosome 19 open reading frame 85)
- ZNF682 (zinc finger protein 682)
- KNTC1 (kinetochore associated 1)
- SCML2 (Scm polycomb group protein like 2)
- ZNF99 (zinc finger protein 99)
- ZNF729 (zinc finger protein 729)
- ZNF730 (zinc finger protein 730)

Set: LINC00664
